Organism: Caenorhabditis elegans
Source: Gene Ontology annotations
Aspect: molecular function
Evidence codes: IBA biological aspect of ancestor

Genes annotated directly (1):
- unc-17 (Vesicular acetylcholine transporter unc-17): enables, IBA

GO term: acetylcholine:proton antiporter activity
Enables the transfer of a solute or solutes from one side of a membrane to the other according to the reaction: H+(out) + acetylcholine(in) = H+(in) + acetylcholine(out).
Identifier: GO:0005278
Synonyms: acetylcholine:hydrogen antiporter activity
Parent terms: is a acetylcholine transmembrane transporter activity; is a proton transmembrane transporter activity; is a antiporter activity
